Organism: Mus musculus
Source: Enrichr library MGI Mammalian Phenotype 2017
Set type: genes associated with a phenotype

Genes (27):
- Rbbp8 (retinoblastoma binding protein 8, endonuclease)
- Aurka (aurora kinase A)
- Zfp830 (zinc finger protein 830)
- Srrt (serrate RNA effector molecule homolog (Arabidopsis))
- Ect2 (epithelial cell transforming 2)
- Tshz2 (teashirt zinc finger family member 2)
- CDK11A
- Kif11 (kinesin family member 11)
- Txn1 (thioredoxin 1)
- Tgs1 (trimethylguanosine synthase 1)
- Brk1 (BRICK1, SCAR/WAVE actin-nucleating complex subunit)
- Gnl3 (guanine nucleotide binding protein nucleolar 3)
- Vav1 (vav guanine nucleotide exchange factor 1)
- Dpagt1 (dolichyl-phosphate N-acetylglucosaminephosphotransferase 1)
- Smarcb1 (SWI/SNF related BAF chromatin remodeling complex subunit B1)
- Cdca8 (cell division cycle associated 8)
- Nle1 (notchless homolog 1)
- Vezt (vezatin, adherens junctions transmembrane protein)
- Birc5 (baculoviral IAP repeat-containing 5)
- Thoc1 (THO complex 1)
- Pdcd2 (programmed cell death 2)
- Syf2 (SYF2 homolog, RNA splicing factor (S. cerevisiae))
- Cdh1 (cadherin 1)
- Mcl1 (myeloid cell leukemia sequence 1)
- Hspa5 (heat shock protein family A (Hsp70) member 5)
- Klf5 (Kruppel-like transcription factor 5)
- Cdx2 (caudal type homeobox 2)

Gene list: MP:0003694 failure of blastocyst to hatch from the zona pellucida
